Trigeminal ganglion stimulation-induced response (TGSR)
Therapeutic Target Database, clinical trial target



Drugs by highest clinical status
Phase 2: Carabersat (modulator)
